microRNA set: GO0046330 positive regulation of jnk cascade
Species: Rattus norvegicus
Database: miEAA, miRWalk GO mature

microRNAs (3):
- rno-miR-30c-5p
- rno-miR-133b-3p
- rno-miR-133a-3p
